Gene list: xenobiotic metabolic process
Species: Homo sapiens
Database: Harmonizome dataset GO Biological Process Annotations 2015
Description: The chemical reactions and pathways involving a xenobiotic compound, a compound foreign to living organisms. Used of chemical compounds, e.g. a xenobiotic chemical, such as a pesticide. (Gene Ontology, GO_0006805)
Link: http://amigo.geneontology.org/amigo/term/GO:0006805
Set type: biological process

Genes (165):
ACSL1, ACSM1, ACSM2B, ACSS1, ACSS2, ACY1, ACY3, ADH1A, ADH1B, ADH1C, ADH4, ADH6, ADH7, AHCY, AHR, AIP, AKR1C1, AKR7A2, AKR7A3, ALDH1A1, ALDH2, AS3MT, BPNT1, CNDP2, COMT,
CRYZ, CYP11A1, CYP11B1, CYP11B2, CYP17A1, CYP19A1, CYP1A1, CYP1A2, CYP1B1, CYP21A2, CYP24A1, CYP26A1, CYP26B1, CYP26C1, CYP27A1, CYP27B1, CYP2A13, CYP2A6, CYP2A7, CYP2B6, CYP2C18, CYP2C19, CYP2C8, CYP2C9, CYP2D6,
CYP2E1, CYP2F1, CYP2J2, CYP2R1, CYP2S1, CYP2U1, CYP2W1, CYP39A1, CYP3A4, CYP3A43, CYP3A5, CYP3A7, CYP46A1, CYP4A11, CYP4B1, CYP4F11, CYP4F12, CYP4F2, CYP4F22, CYP4F3, CYP4F8, CYP51A1, CYP7A1, CYP7B1, CYP8B1,
DPEP1, EPHX2, FDX1, FDX2, FDXR, FMO1, FMO2, FMO3, GCLC, GCLM, GGCT, GGT1, GLYAT, GRIN1, GSS, GSTA1, GSTA2, GSTA3, GSTA4, GSTM1, GSTM2, GSTM3, GSTM4, GSTM5, GSTO1,
GSTO2, GSTP1, GSTT1, GSTZ1, HNF4A, HPGDS, LPO, MAOA, MAOB, MAT1A, MAT2A, MAT2B, MGST1, MGST2, MGST3, MTR, MTRR, NAT1, NAT2, NNMT, NQO1, NR1I2, OPLAH, PAOX, PAPSS1,
PAPSS2, PON3, PTGIS, PTGS1, RORA, RORC, S100A12, SLC26A1, SLC26A2, SLC35B2, SLC35B3, SLC35D1, SMOX, STAR, SULT1A1, SULT1A2, SULT1B1, SULT1C2, SULT1C4, SULT1E1, SULT2A1, SULT2B1, SULT4A1, TBXAS1, TPMT,
UGDH, UGP2, UGT1A1, UGT1A10, UGT1A3, UGT1A4, UGT1A5, UGT1A6, UGT1A7, UGT1A8, UGT1A9, UGT2B11, UGT2B15, UGT2B28, UGT2B4
